Disease: bronchiolo-alveolar adenocarcinoma
Species: Danio rerio
Database: Alliance of Genome Resources disease annotations
Description: A lung adenocarcinoma characterized by a predominantly lepidic pattern and 5 mm or less invasion in greatest dimension.
Identifier: DOID:4926
Synonyms: alveolar adenocarcinoma; alveolar adenocarcinomas; alveolar carcinoma; alveolar carcinomas; Alveolar Cell Carcinoma; bronchioalveolar carcinoma
Parent terms: is a lung adenocarcinoma
Evidence codes: IEA electronic annotation

Associated genes (10):
- alx4a (ALX homeobox 4a): implicated via orthology, IEA based on ALX4 (Hsa)
- alx4b (ALX homeobox 4b): implicated via orthology, IEA based on ALX4 (Hsa)
- ccnd1 (cyclin D1): marker via orthology, IEA based on CCND1 (Hsa)
- dnmt1 (DNA methyltransferase 1): marker via orthology, IEA based on DNMT1 (Hsa)
- egfra (epidermal growth factor receptor a (erythroblastic leukemia viral (v-erb-b) oncogene homolog, avian)): marker via orthology, IEA based on EGFR (Hsa) | implicated via orthology, IEA based on EGFR (Hsa), Egfr (Rno)
- egfrb (epidermal growth factor receptor b (erythroblastic leukemia viral (v-erb-b) oncogene homolog, avian)): implicated via orthology, IEA based on EGFR (Hsa)
- egr1 (early growth response 1): marker via orthology, IEA based on EGR1 (Hsa)
- gstp1.1 (glutathione S-transferase pi 1.1): implicated via orthology, IEA based on GSTP1 (Hsa)
- gstp1.2 (glutathione S-transferase pi 1.2): implicated via orthology, IEA based on GSTP1 (Hsa)
- tp53 (tumor protein p53): implicated via orthology, IEA based on Tp53 (Rno)
